Gene set: Reduced visual acuity
Species: Homo sapiens
Database: Enrichr library DisGeNET
Set type: genes associated with a disease
Resource: https://www.disgenet.org

Genes (107):
- CLRN1 (clarin 1)
- KRT3 (keratin 3)
- OCA2 (OCA2 melanosomal transmembrane protein)
- KIDINS220 (kinase D interacting substrate 220)
- ABCA4 (ATP binding cassette subfamily A member 4)
- PDE6H (phosphodiesterase 6H)
- PRPH2 (peripherin 2)
- DTNBP1 (dystrobrevin binding protein 1)
- CEP290 (centrosomal protein 290)
- CNGB3 (cyclic nucleotide gated channel subunit beta 3)
- CABP4 (calcium binding protein 4)
- KRT12 (keratin 12)
- RCBTB1 (RCC1 and BTB domain containing protein 1)
- MAPKAPK3 (MAPK activated protein kinase 3)
- ACO2 (aconitase 2)
- FZD4 (frizzled class receptor 4)
- RHO (rhodopsin)
- TRPM1 (transient receptor potential cation channel subfamily M member 1)
- LRIT3 (leucine rich repeat, Ig-like and transmembrane domains 3)
- WDR19 (WD repeat domain 19)
- POC1B (POC1 centriolar protein B)
- MIR204 (microRNA 204)
- SAG (S-antigen visual arrestin)
- AP3B1 (adaptor related protein complex 3 subunit beta 1)
- MFSD8 (major facilitator superfamily domain containing 8)
- POMGNT1 (protein O-linked mannose N-acetylglucosaminyltransferase 1 (beta 1,2-))
- RBP3 (retinol binding protein 3)
- PAX6 (paired box 6)
- BEST1 (bestrophin 1)
- OCRL (OCRL inositol polyphosphate-5-phosphatase)
- CDH3 (cadherin 3)
- GRK1 (G protein-coupled receptor kinase 1)
- DRAM2 (DNA damage regulated autophagy modulator 2)
- KCNJ13 (potassium inwardly rectifying channel subfamily J member 13)
- RPE65 (retinoid isomerohydrolase RPE65)
- CTNS (cystinosin, lysosomal cystine transporter)
- TYR (tyrosinase)
- PDE6B (phosphodiesterase 6B)
- RTN4IP1 (reticulon 4 interacting protein 1)
- GNB3 (G protein subunit beta 3)
- SLC24A1 (solute carrier family 24 member 1)
- PITPNM3 (PITPNM family member 3)
- TMEM126A (transmembrane protein 126A)
- MITF (melanocyte inducing transcription factor)
- LRAT (lecithin retinol acyltransferase)
- VPS11 (VPS11 core subunit of CORVET and HOPS complexes)
- NYX (nyctalopin)
- PORCN (porcupine O-acyltransferase)
- PRPF6 (pre-mRNA processing factor 6)
- NBAS (NBAS subunit of NRZ tethering complex)
- ARL2BP (ARF like GTPase 2 binding protein)
- LRPAP1 (LDL receptor related protein associated protein 1)
- TUBGCP4 (tubulin gamma complex component 4)
- RBP4 (retinol binding protein 4)
- CFAP418 (cilia and flagella associated protein 418)
- SALL2 (spalt like transcription factor 2)
- TUB (TUB bipartite transcription factor)
- OPA3 (outer mitochondrial membrane lipid metabolism regulator OPA3)
- TTC8 (tetratricopeptide repeat domain 8)
- MMP19 (matrix metallopeptidase 19)
- ARHGEF18 (Rho/Rac guanine nucleotide exchange factor 18)
- MIR184 (microRNA 184)
- CRX (cone-rod homeobox)
- RPGRIP1 (RPGR interacting protein 1)
- SLC24A5 (solute carrier family 24 member 5)
- HK1 (hexokinase 1)
- GPR179 (G protein-coupled receptor 179)
- RFT1 (RFT1 glycolipid translocator homolog)
- GUCY2D (guanylate cyclase 2D, retinal)
- RPGR (retinitis pigmentosa GTPase regulator)
- MMACHC (metabolism of cobalamin associated C)
- ABCC6 (ATP binding cassette subfamily C member 6)
- LRP5 (LDL receptor related protein 5)
- ZNF408 (zinc finger protein 408)
- OPN1LW (opsin 1, long wave sensitive)
- PDE6C (phosphodiesterase 6C)
- ZFYVE26 (zinc finger FYVE-type containing 26)
- AIRE (autoimmune regulator)
- LYST (lysosomal trafficking regulator)
- MFRP (membrane frizzled-related protein)
- MAG (myelin associated glycoprotein)
- FRMD7 (FERM domain containing 7)
- GUCA1A (guanylate cyclase activator 1A)
- ELOVL4 (ELOVL fatty acid elongase 4)
- SLC38A8 (solute carrier family 38 member 8)
- NDP (norrin cystine knot growth factor NDP)
- TGFBI (transforming growth factor beta induced)
- IMPG1 (interphotoreceptor matrix proteoglycan 1)
- REEP6 (receptor accessory protein 6)
- TACSTD2 (tumor associated calcium signal transducer 2)
- OPA1 (OPA1 mitochondrial dynamin like GTPase)
- TIMM8A (translocase of inner mitochondrial membrane 8A)
- SH3BP2 (SH3 domain binding protein 2)
- TENM3 (teneurin transmembrane protein 3)
- OPN1MW (opsin 1, medium wave sensitive)
- PROM1 (prominin 1)
- GRM6 (glutamate metabotropic receptor 6)
- AIPL1 (AIP like 1 HSP90 co-chaperone)
- NR2F1 (nuclear receptor subfamily 2 group F member 1)
- VPS13B (vacuolar protein sorting 13 homolog B)
- CACNA2D4 (calcium voltage-gated channel auxiliary subunit alpha2delta 4)
- PRIMPOL (primase and DNA directed polymerase)
- CACNA1F (calcium voltage-gated channel subunit alpha1 F)
- IMPG2 (interphotoreceptor matrix proteoglycan 2)
- GNAT1 (G protein subunit alpha transducin 1)
- FBN2 (fibrillin 2)
- POMK (protein O-mannose kinase)
